Relations of Homo sapiens HIGD2B in curated interaction databases, through Pathway Commons

HIGD2B interacts with GPSM3 (IntAct) [PMID 32296183]; POU4F2 (IntAct) [PMID 32296183].